Organism: Mus musculus
Source: MSigDB 2026.2.Mm, BioCarta pathways

Members (23):
Ins2, Rasa1, Slc2a4, Ptpn11, Mapk8, Grb2, Pik3r1, Mapk3, Srf, Pik3ca, Jun, Sos1, Fos, Hras, Shc1, Raf1, Pik3cg, Csnk2a2, Elk1, Csnk2a1, Insr, Map2k1, Irs1

Gene set: BIOCARTA_INSULIN_PATHWAY
Insulin Signaling Pathway. The appropriate signaling through the insulin pathway is critical for the regulation of glucose levels and the avoidance of diabetes. Insulin forms a complex with the Insulin Receptor (IR) and b chains to form the active signaling complex. Through recruitment of adaptor molecules and the activation of RAS, the activated IR can cause transcriptional activation.
